# muscle hypertrophy

Organism: Gallus gallus
Source: Gene Ontology annotations
Aspect: biological process
Evidence codes: IEA electronic annotation

The muscle system process that results in enlargement or overgrowth of all or part of a muscle organ due to an increase in the size of its muscle cells. Physiological hypertrophy is a normal process during development (it stops in cardiac muscle after adolescence) and can also be brought on in response to demand. In athletes cardiac and skeletal muscles undergo hypertrophy stimulated by increasing muscle activity on exercise. Smooth muscle cells in the uterus undergo hypertrophy during pregnancy.

Genes annotated directly (1):
- IGF1 (insulin like growth factor 1): involved in, IEA

Further genes annotated to more specific terms (4):
- A0A8V0ZUU8
- CSRP3 (cysteine and glycine rich protein 3)
- MYOC (myocilin)
- TCAP (titin-cap)

Identifier: GO:0014896
Parent terms: is a muscle system process
Child terms with annotated genes: muscle hypertrophy in response to stress (1); striated muscle hypertrophy (4)
